GLYCOGEN STORAGE DISEASE
Homo sapiens, Enrichr library ClinVar 2025

Set type: genes associated with a disease
Resource: https://www.ncbi.nlm.nih.gov/clinvar/

Genes (13):
PFKM, SLC37A4, CCDC40, PYGL, PYGM, PHKG2, GYG1, GBE1, PGAM2, G6PC1, AGL, GAA, GYS2
